Carotid Atherosclerosis
Homo sapiens, Harmonizome dataset DisGeNET Gene-Disease Associations

disease cluster belonging to disease group cardiovascular (Genetic Association Database)

Link: https://www.disgenet.org/browser/0/1/0/C0577631
Set type: disease
Association: gene-disease associations curated from genetic association studies
Measurement: genetic association by data aggregation from genome-wide association and other genetic association studies

Genes (206):
ABCA1 ACAA1 ACE ACE2 ACHE ADAR ADCYAP1R1 ADIPOQ ADIPOR1 ADIPOR2 AGRP AGT AGTR1 AGTR2 AKR1B1 ALB ALDH2 ALOX5 ANGPTL8 ANXA5 APOA5 APOB APOE ARSA ARSB
ARTN AS3MT ATG16L1 AXL BCAR1 BGLAP BMPR1B BRAP CCL2 CCR2 CD14 CD163 CD36 CDH13 CDKN2A CETP CFDP1 CHI3L1 CLU COL18A1 CRP CSE1L CST3 CTNND1 CTSS
CX3CL1 CX3CR1 CXCL12 CXCL16 CXCR6 CYBA CYP11B2 DECR1 DKK3 DPP4 DUOX1 DUOX2 DUSP2 DYM ECE1 EHMT1 ENG ENPP1 ESR1 F10 F5 FABP2 FABP4 FABP5 FASLG
FGB FOXO1 GAS6 GCG GDF15 GLO1 GLP1R GNB3 GPT GSTM1 GSTM2 GSTO1 GSTO2 GSTP1 GSTT1 HDAC9 HFE HGF HMOX1 HOXC6 HP HPGDS HPSE HSP90AA1 HSP90AB1
HSPB1 HSPB2 HSPB3 ICAM1 IGF2 IL17A IL17D IL18 IL1B IL1RN IL27 IL33 IL6 IRS1 ITGA2 ITGB2 ITGB3 JPH3 KDR KL KLF5 KLF6 LCAT LCN2 LDLR
LEP LGALS3 LGALS3BP LGMN LIPC LMNB1 LPA LUM MAOA MAP1LC3B MARCO MBL2 MERTK MMP1 MMP12 MMP2 MMP3 MMP7 MMP8 MMP9 MPO MRAS MTHFR MUC16 NLRP3
NOS3 NPY OR10A4 PAPPA PCNA PCSK6 PCSK9 PDE4D PDGFRB PHACTR1 PLA2G1B PLA2G2A PLA2G6 PLA2G7 PLAU PLIN2 PNP PNPLA3 PODXL PON1 PPARG PPARGC1A PSMG1 PTGDS PTH
PTX3 REN RETN RGS2 SELE SELP SERPIND1 SERPINE1 SIRT1 SLC5A7 SMARCA4 SOD2 SOX6 SPP1 SREBF2 STAT1 THBD TLN1 TLR2 TLR4 TNFRSF11B TNFSF12 TNFSF12-TNFSF13 TP53 TRIB3
TYRO3 UCP2 VASH1 VEGFA ZGLP1 ZNF688
